# NRL (neural retina leucine zipper)

Organism: Homo sapiens
Source: ChEA3 tissue library, retina
Content: genes co-expressed with the factor in samples of this tissue

Co-expressed genes (300):
PDE6B, RAX2, ANO2, ROM1, GUCY2D, LRIT1, KLHL8, AIPL1, GUCA1A, ZPBP, WDR20, VPS37A, FRMPD2, DDC, PRPH2, GNAT1, RGS9BP, NEURL1, TULP1, ALDOC, KCNV2, FMN1, LHFPL3, LGALSL, CNKSR2,
ELOVL4, LNP1, TMEM237, VOPP1, MAK, CABP4, IMPG1, PRR35, RP5-1187M17.10, MOAP1, ATP8A2, AMPH, RS1, PLCH2, SYP, GAD1, SYNGR1, RIMS2, PANK4, USH2A, GNB5, CA2, NSF, DISC1, SYNPR,
ABCA4, CYTH1, SLC34A1, WIF1, CACNA1F, GPR160, DNAJC6, ARL13B, GUCA1C, TULP4, FABP12, PSD, PROM1, LRIT2, PCP2, PAIP2B, DRD1, NXNL1, ADD1, SLC12A5, AANAT, RTN4RL1, MEF2C, GPR137B, GUCA1B,
BBS7, SEPTIN4, TJP2, DGKE, SAMD11, CACNB2, IMPDH1, HS6ST1, LHFPL4, CPEB3, PRCD, GRK1, AP3M2, FSCN2, LRTM1, RASSF2, LAMP5, CNGA1, DSCAML1, SCAMP5, SLC6A6, ARR3, HPCAL4, REEP6, THSD1,
KCNJ14, RDH12, PLA2G4C, RRH, LMTK2, CLCN4, RGS9, CPLX3, SPEF1, PPP2R2B, YPEL2, KLHL11, PDE6G, ELMOD1, GLB1L2, GRTP1, SLC24A1, RP1L1, GRK7, AMIGO1, TMCC2, PHLPP2, SLC39A5, FRMPD1, TMEM215,
SV2B, SNAP25, MCUR1, CNNM4, GNB1, PCDH15, RHO, CEP192, TIGD4, PPP1R3F, CACNA2D4, BBS12, EGF, UNC119, DNAH7, DUSP26, JPH3, MTMR7, ACSL6, DOC2B, ATXN1, SPHKAP, BICDL1, LBHD1, GNAT2,
UNC13C, MYNN, TAFA3, OXR1, AGT, SERF1A, MTUS1, CAMSAP1, BHLHE23, SAMD7, REEP2, MYL4, FAM169A, HLF, JAKMIP1, ENO2, USH1C, SERPINI1, CARTPT, CAMK1D, PDE6A, SPTBN5, STX3, SCAPER, THSD7B,
NECAP1, NAPB, HIPK1, DIRAS2, CCDC177, PDE6C, CIPC, LRRC39, HECTD1, GABRG3, KCNA5, CPLX4, ARSG, GLMN, EFR3A, PACSIN1, MAP7, SFMBT2, RETREG3, STPG2, CFAP47, ZNF782, DCLK3, SLC32A1, CNGB1,
ZDHHC2, GPR152, RABGEF1, SERINC4, CAMK2B, CPE, SYNDIG1L, SAG, GRM1, CABP5, ATP6V1B2, CLUL1, EXOC6, SERF1B, SYT1, OSBP2, GABRG1, HCN1, PLCXD2, NGB, RNF170, RP11-529A4.12, DPF3, KRT222, PLEKHB1,
GDF10, PTPRU, CEP112, JAK2, LIX1, CASZ1, DLG4, POC5, GABARAPL1, DTNBP1, SAMD15, KCNB1, NKIRAS1, GNAZ, RALGAPA1, ARL3, RPGRIP1, RP11-403I13.4, TMEM221, LRRC23, CEP120, SAMD8, LRRC24, SIK2, UBE2QL1,
DUSP10, CDS1, MXRA7, BBOF1, PCARE, KLHL34, PDZPH1P, CRY2, SIPA1L2, GNGT1, RHPN2, CRX, OR3A2, TRAJ45, PTPRN, ZC3H6, SLC24A4, PKP1, GPATCH11, PGGT1BP1, GABRR1, WDR17, GABRG2, PPM1H, GPR162,
PDE6D, CPNE6, ABCD2, FRMPD2B, MAP3K1, MINAR1, EML6, CKB, BBS4, ZNF540, TECPR1, EPHB6, MADD, SELENOK, TRAJ46, BBS9, ALMS1, DDB1, CTD-2026G22.1, DNM3, SLC25A25, ZSCAN18, MAPK4, UNC13B, LRIT3
